# Abnormal Coping Response MP:0003062

Organism: Mus musculus
Source: Enrichr library MGI Mammalian Phenotype Level 4 2024
Set type: genes associated with a phenotype
Resource: http://www.informatics.jax.org/

Genes (10):
- Hgs (HGF-regulated tyrosine kinase substrate)
- Med18 (mediator complex subunit 18)
- Afm (afamin)
- Epc1 (enhancer of polycomb homolog 1)
- Elmod1 (ELMO/CED-12 domain containing 1)
- Mta3 (metastasis associated 3)
- Mysm1 (myb-like, SWIRM and MPN domains 1)
- Asxl1 (ASXL transcriptional regulator 1)
- Entpd1 (ectonucleoside triphosphate diphosphohydrolase 1)
- ZNF175
